Noonan syndrome 13
Xenopus laevis, Alliance of Genome Resources disease annotations

A Noonan syndrome characterized by developmental delay, variably impaired intellectual development, reduced postnatal growth, and craniofacial anomalies that has material basis in heterozygous mutation in the MAPK1 gene on chromosome 22q11.22, where the mutation enhances phosphorylation of the kinase.

Identifier: DOID:0112161
Synonyms: MAPK1-RELATED CONDITION; NS13
Parent terms: is a autosomal dominant disease; is a Noonan syndrome
Evidence codes: IEA electronic annotation

Associated genes (2):
- mapk1.L (mitogen-activated protein kinase 1 L homeolog): implicated via orthology, IEA based on MAPK1 (Hsa)
- mapk1.S (mitogen-activated protein kinase 1 S homeolog): implicated via orthology, IEA based on MAPK1 (Hsa)
